Organism: Caenorhabditis elegans
Source: Alliance of Genome Resources curated wild-type expression

Genes expressed here (262):
- arrd-4: (Nematoda Life Stage, in situ reporter) PMID:33378642; (Nematoda Life Stage, in situ reporter) PMID:15693946
- asna-1: (Nematoda Life Stage, in situ reporter) PMID:17289575
- bra-1: (Nematoda Life Stage, in situ reporter) PMID:11353865
- C33A12.4: (Nematoda Life Stage, in situ reporter) PMID:15693946
- cam-1: (Nematoda Life Stage, in situ reporter) PMID:10556063
- cank-26: (Nematoda Life Stage, in situ reporter) PMID:15693946
- ceh-100: (L4 larva Ce, expression assay) PMID:32814896
- ceh-13 (Homeobox protein ceh-13): (Nematoda Life Stage, in situ reporter) PMID:23305862
- ceh-21: (L4 larva Ce, in situ reporter) PMID:32814896
- ceh-30: (L4 larva Ce, in situ reporter) PMID:32814896
- ceh-36: (L4 larva Ce, in situ reporter) PMID:32814896
- ceh-38: (L4 larva Ce, in situ reporter) PMID:32814896
- ceh-39: (L4 larva Ce, in situ reporter) PMID:32814896
- ceh-41: (L4 larva Ce, in situ reporter) PMID:32814896
- ceh-44: (L4 larva Ce, expression assay) PMID:32814896
- ceh-48: (L4 larva Ce, in situ reporter) PMID:32814896
- ceh-57 (Homeobox domain-containing protein): (L4 larva Ce, in situ reporter) PMID:32814896
- ceh-58: (L4 larva Ce, expression assay) PMID:32814896
- ceh-74: (L4 larva Ce, in situ reporter) PMID:32814896
- ceh-79: (L4 larva Ce, in situ reporter) PMID:32814896
- ceh-82: (L4 larva Ce, in situ reporter) PMID:32814896
- ceh-88: (L4 larva Ce, in situ reporter) PMID:32814896
- ceh-89: (L4 larva Ce, expression assay) PMID:32814896
- ceh-90: (L4 larva Ce, in situ reporter) PMID:32814896
- che-3: (Nematoda Life Stage, in situ reporter) PMID:10790327
- ckr-1: (Nematoda Life Stage, in situ reporter) PMID:34766905
- clc-6: (Nematoda Life Stage, in situ reporter) PMID:15693946
- clhm-1: (Nematoda Life Stage, in situ reporter) PMID:23884934
- cng-1: (Nematoda Life Stage, in situ reporter) PMID:23886944
- cng-2: (Nematoda Life Stage, in situ reporter) PMID:23886944
- cng-3: (Nematoda Life Stage, in situ reporter) PMID:15530424; (Nematoda Life Stage, in situ reporter) PMID:23886944; 1 more
- cnx-1 (Calnexin): (Nematoda Life Stage, in situ reporter) PMID:16256074
- coq-8: (Nematoda Life Stage, in situ reporter) PMID:16412698
- daf-11: (Nematoda Life Stage, in situ reporter) PMID:32193370; (Nematoda Life Stage, in situ reporter) PMID:10790386
- daf-25 (Dauer abnormal formation protein 25): (Nematoda Life Stage, in situ reporter) PMID:21124868
- daf-28: (Nematoda Life Stage, in situ reporter) PMID:12654727; (Nematoda Life Stage, in situ reporter) PMID:23843615; 1 more
- daf-37: (Nematoda Life Stage, in situ reporter) PMID:22665789
- daf-38: (Nematoda Life Stage, in situ reporter) PMID:22665789
- daf-41: (Nematoda Life Stage, in situ reporter) PMID:25830239
- daf-7: (Nematoda Life Stage, expression assay) PMID:11493519; (larva Ce, RNA in situ) PMID:28117661; 6 more
- daf-8: (Nematoda Life Stage, in situ reporter) PMID:22359515; (Nematoda Life Stage, in situ reporter) PMID:20081192
- dcar-1: (Nematoda Life Stage, in situ reporter) PMID:25086774; (Nematoda Life Stage, in situ reporter) PMID:22090488
- ddn-1: (Nematoda Life Stage, in situ reporter) PMID:29301909
- dop-5: (Nematoda Life Stage, in situ reporter) PMID:27984591
- dop-6: (Nematoda Life Stage, in situ reporter) PMID:27984591; (Nematoda Life Stage, in situ reporter) PMID:33378642
- dyf-11: (Nematoda Life Stage, in situ reporter) PMID:15693946
- dyf-2: (Nematoda Life Stage, in situ reporter) PMID:16957054
- dyf-3: (Nematoda Life Stage, in situ reporter) PMID:15713455
- efn-2: (Nematoda Life Stage, in situ reporter) PMID:23979582
- egl-43: (Nematoda Life Stage, immunohistochemistry) PMID:10049362
- eri-6: (Nematoda Life Stage, in situ reporter) PMID:18784652
- eri-7: (Nematoda Life Stage, in situ reporter) PMID:18784652
- exc-7: (newly molted young adult hermaphrodite Ce, expression assay) PMID:32550450
- flp-10 (FMRF-Like Peptide): (Nematoda Life Stage, in situ reporter) PMID:15236235
- flp-21: (Nematoda Life Stage, in situ reporter) PMID:28143932; (Nematoda Life Stage, in situ reporter) PMID:15236235; 1 more
- flp-7: (Nematoda Life Stage, in situ reporter) PMID:28128367
- frpr-18 (FMRFamide peptide receptor frpr-18): (Nematoda Life Stage, in situ reporter) PMID:27585848
- gcs-1 (Glutamate--cysteine ligase): (Nematoda Life Stage, in situ reporter) PMID:12869585
- gcy-1: (Nematoda Life Stage, in situ reporter) PMID:16547101
- gcy-2: (Nematoda Life Stage, in situ reporter) PMID:16547101; (Nematoda Life Stage, in situ reporter) PMID:33378642
- gcy-27: (Nematoda Life Stage, in situ reporter) PMID:16547101; (Nematoda Life Stage, in situ reporter) PMID:33378642
- gcy-3: (Nematoda Life Stage, in situ reporter) PMID:16547101
- glp-1: (Nematoda Life Stage, in situ reporter) PMID:23305862
- gon-1: (Nematoda Life Stage, in situ reporter) PMID:26218657
- gpa-1 (Guanine nucleotide-binding protein alpha-1 subunit): (Nematoda Life Stage, in situ reporter) PMID:10192394
- gpa-10: (Nematoda Life Stage, in situ reporter) PMID:10192394
- gpa-14: (Nematoda Life Stage, in situ reporter) PMID:10192394
- gpa-18: (Nematoda Life Stage, in situ reporter) PMID:33378642
- gpa-3: (Nematoda Life Stage, in situ reporter) PMID:33378642; (Nematoda Life Stage, in situ reporter) PMID:9055081
- gpa-4: (Nematoda Life Stage, in situ reporter) PMID:10192394
- gpa-5: (Nematoda Life Stage, in situ reporter) PMID:10192394
- gpa-6: (Nematoda Life Stage, in situ reporter) PMID:10192394; (Nematoda Life Stage, in situ reporter) PMID:33378642
- gpc-1: (Nematoda Life Stage, in situ reporter) PMID:11867526; (Nematoda Life Stage, in situ reporter) PMID:33378642
- hlh-29: (Nematoda Life Stage, in situ reporter) PMID:17258327
- ida-1: (Nematoda Life Stage, in situ reporter) PMID:11086294
- ift-81: (Nematoda Life Stage, in situ reporter) PMID:17535250
- ins-1: (Nematoda Life Stage, in situ reporter) PMID:35017611; (Nematoda Life Stage, in situ reporter) PMID:11274053; 2 more
- ins-22: (Nematoda Life Stage, in situ reporter) PMID:19875417
- ins-26: (Nematoda Life Stage, in situ reporter) PMID:19875417; (Nematoda Life Stage, in situ reporter) PMID:25128585
- ins-3: (Nematoda Life Stage, in situ reporter) PMID:25128585; (Nematoda Life Stage, in situ reporter) PMID:19875417
- ins-32: (Nematoda Life Stage, in situ reporter) PMID:19875417
- ins-35: (Nematoda Life Stage, in situ reporter) PMID:33984269
- ins-4: (Nematoda Life Stage, in situ reporter) PMID:25128585; (Nematoda Life Stage, in situ reporter) PMID:19875417; 2 more
- ins-5: (Nematoda Life Stage, in situ reporter) PMID:25128585
- ins-6: (Nematoda Life Stage, in situ reporter) PMID:37975568; (Nematoda Life Stage, in situ reporter) PMID:25128585; 2 more
- ins-7: (Nematoda Life Stage, in situ reporter) PMID:23395381
- ins-9: (Nematoda Life Stage, in situ reporter) PMID:28209779; (Nematoda Life Stage, in situ reporter) PMID:11274053
- inx-18 (Innexin): (Nematoda Life Stage, in situ reporter) PMID:19621339
- inx-19: (Nematoda Life Stage, in situ reporter) PMID:17512411; (Nematoda Life Stage, in situ reporter) PMID:23093425
- jbts-14: (Nematoda Life Stage, in situ reporter) PMID:15693946
- K07C11.10: (Nematoda Life Stage, in situ reporter) PMID:15693946
- kal-1: (Nematoda Life Stage, in situ reporter) PMID:11983919; (Nematoda Life Stage, in situ reporter) PMID:11493519
- kin-29: (Nematoda Life Stage, in situ reporter) PMID:15840165; (Nematoda Life Stage, in situ reporter) PMID:11832225
- kqt-3: (Nematoda Life Stage, in situ reporter) PMID:15797864
- lgc-41: (Nematoda Life Stage, in situ reporter) PMID:36413500
- lin-41: (Nematoda Life Stage, expression assay) PMID:35622497
- lite-1 (High-energy light unresponsive protein 1): (Nematoda Life Stage, in situ reporter) PMID:25640076
- maph-9: (Nematoda Life Stage, in situ reporter) PMID:15693946
- mapk-15: (Nematoda Life Stage, in situ reporter) PMID:28745435; (Nematoda Life Stage, in situ reporter) PMID:29301909
- mir-124: (Nematoda Life Stage, in situ reporter) PMID:20176573
- mks-5: (Nematoda Life Stage, in situ reporter) PMID:21689635
- myrf-1: (Nematoda Life Stage, in situ reporter) PMID:21989027
- ncam-1: (Nematoda Life Stage, in situ reporter) PMID:19341471
- ncs-1: (Nematoda Life Stage, in situ reporter) PMID:28143932
- nhr-69: (Nematoda Life Stage, in situ reporter) PMID:22359515
- nlp-1: (Nematoda Life Stage, in situ reporter) PMID:11717458
- nlp-14: (Nematoda Life Stage, in situ reporter) PMID:23577128; (Nematoda Life Stage, in situ reporter) PMID:11717458
- nlp-18 (Neuropeptide-Like Protein): (Nematoda Life Stage, in situ reporter) PMID:11717458; (Nematoda Life Stage, in situ reporter) PMID:35139370
- nlp-24: (Nematoda Life Stage, in situ reporter) PMID:25898004; (Nematoda Life Stage, in situ reporter) PMID:11717458
- nlp-27: (Nematoda Life Stage, in situ reporter) PMID:11717458
- nlp-5: (Nematoda Life Stage, in situ reporter) PMID:11717458
- nlp-58: (Nematoda Life Stage, in situ reporter) PMID:33945998
- nlp-6: (Nematoda Life Stage, in situ reporter) PMID:11717458
- nlp-7: (Nematoda Life Stage, in situ reporter) PMID:11717458; (Nematoda Life Stage, in situ reporter) PMID:19875417
- nlp-9: (Nematoda Life Stage, in situ reporter) PMID:11717458
- nphp-1: (Nematoda Life Stage, in situ reporter) PMID:15693946
- nphp-4: (Nematoda Life Stage, in situ reporter) PMID:15693946
- npr-15: (Nematoda Life Stage, in situ reporter) PMID:22124329
- npr-17: (Nematoda Life Stage, in situ reporter) PMID:20534837; (Nematoda Life Stage, in situ reporter) PMID:27194330
- npr-22: (Nematoda Life Stage, in situ reporter) PMID:28847365
- npr-5: (Nematoda Life Stage, in situ reporter) PMID:19356718
- nssp-62: (Nematoda Life Stage, in situ reporter) PMID:19875417
- octr-1: (Nematoda Life Stage, in situ reporter) PMID:18057198
- odr-4: (Nematoda Life Stage, in situ reporter) PMID:24603482; (Nematoda Life Stage, in situ reporter) PMID:9590179
- odr-8: (Nematoda Life Stage, in situ reporter) PMID:24603482
- osm-10: (Nematoda Life Stage, immunohistochemistry) PMID:10066248; (Nematoda Life Stage, in situ reporter) PMID:33378642; 1 more
- osm-3: (Nematoda Life Stage, in situ reporter) PMID:7714894
- osm-6: (Nematoda Life Stage, in situ reporter) PMID:9475731
- osm-9: (Nematoda Life Stage, in situ reporter) PMID:9334401
- pdf-1: (Nematoda Life Stage, in situ reporter) PMID:19686386
- peli-1: (Nematoda Life Stage, in situ reporter) PMID:21908398
- pnc-1: (Nematoda Life Stage, in situ reporter) PMID:24753121
- R102.2: (Nematoda Life Stage, in situ reporter) PMID:15693946
- rgs-3 (RGS domain-containing protein;Regulator of G-protein signaling rgs-3): (Nematoda Life Stage, in situ reporter) PMID:17196529
- selt-1.1: (all stages Ce, in situ reporter) PMID:28347729
- ser-6: (Nematoda Life Stage, in situ reporter) PMID:22124329
- sgk-1: (Nematoda Life Stage, in situ reporter) PMID:15068796
- skn-1: (Nematoda Life Stage, in situ reporter) PMID:33661901; (Nematoda Life Stage, in situ reporter) PMID:17538612; 2 more
- skr-12: (Nematoda Life Stage, in situ reporter) PMID:29301909
- sma-6 (Serine/threonine-protein kinase receptor sma-6): (Nematoda Life Stage, in situ reporter) PMID:23019581
- snf-5: (Nematoda Life Stage, in situ reporter) PMID:23580723
- sod-5: (L3 larva Ce, in situ reporter) PMID:19056880
- sprr-2: (Nematoda Life Stage, in situ reporter) PMID:30779740
- sra-13: (Nematoda Life Stage, in situ reporter) PMID:29293491
- sra-17: (Nematoda Life Stage, in situ reporter) PMID:29293491
- sra-23: (Nematoda Life Stage, in situ reporter) PMID:29293491
- sra-25: (Nematoda Life Stage, in situ reporter) PMID:29293491
- sra-28: (Nematoda Life Stage, in situ reporter) PMID:29293491
- sra-35: (Nematoda Life Stage, in situ reporter) PMID:29293491
- sra-36: (Nematoda Life Stage, in situ reporter) PMID:29293491
- sra-6: (Nematoda Life Stage, in situ reporter) PMID:33378642; (Nematoda Life Stage, in situ reporter) PMID:28143932; 1 more
- srab-24: (Nematoda Life Stage, in situ reporter) PMID:29293491
- srab-8: (Nematoda Life Stage, in situ reporter) PMID:29293491
- srb-13: (Nematoda Life Stage, expression assay) PMID:28662030; (Nematoda Life Stage, in situ reporter) PMID:28662030
- srb-16: (Nematoda Life Stage, in situ reporter) PMID:28662030
- srb-17: (Nematoda Life Stage, in situ reporter) PMID:29293491
- srd-1: (Nematoda Life Stage, in situ reporter) PMID:7585938; (Nematoda Life Stage, in situ reporter) PMID:30792215; 1 more
- srd-15: (Nematoda Life Stage, in situ reporter) PMID:29293491
- srd-16: (Nematoda Life Stage, in situ reporter) PMID:15620651
- srd-5: (Nematoda Life Stage, in situ reporter) PMID:29293491
- srg-29: (Nematoda Life Stage, in situ reporter) PMID:29293491
- srg-31: (Nematoda Life Stage, in situ reporter) PMID:29293491
- srg-32: (Nematoda Life Stage, in situ reporter) PMID:33378642
- srg-33: (Nematoda Life Stage, in situ reporter) PMID:29293491
- srg-36: (Nematoda Life Stage, in situ reporter) PMID:23482491; (Nematoda Life Stage, in situ reporter) PMID:21849976
- srg-37: (Nematoda Life Stage, in situ reporter) PMID:21849976
- srg-39: (Nematoda Life Stage, in situ reporter) PMID:29293491
- srg-4: (Nematoda Life Stage, in situ reporter) PMID:29293491
- srg-41: (Nematoda Life Stage, in situ reporter) PMID:19875417
- srg-47: (Nematoda Life Stage, in situ reporter) PMID:21849976
- srg-58 (Serpentine receptor class gamma): (Nematoda Life Stage, in situ reporter) PMID:29293491
- srg-66: (Nematoda Life Stage, in situ reporter) PMID:29293491
- srg-9: (Nematoda Life Stage, in situ reporter) PMID:29293491
- srh-100: (Nematoda Life Stage, in situ reporter) PMID:29293491
- srh-142: (Nematoda Life Stage, in situ reporter) PMID:29293491
- srh-201: (Nematoda Life Stage, in situ reporter) PMID:29293491
- srh-211: (Nematoda Life Stage, in situ reporter) PMID:29293491
- srh-241: (Nematoda Life Stage, in situ reporter) PMID:29293491
- srh-62: (Nematoda Life Stage, in situ reporter) PMID:29293491
- srh-71 (Serpentine Receptor, class H): (Nematoda Life Stage, in situ reporter) PMID:29293491
- sri-36: (Nematoda Life Stage, in situ reporter) PMID:29293491
- sri-39: (Nematoda Life Stage, in situ reporter) PMID:29293491
- srj-13: (Nematoda Life Stage, in situ reporter) PMID:29293491
- srj-20: (Nematoda Life Stage, in situ reporter) PMID:29293491
- srj-23: (Nematoda Life Stage, in situ reporter) PMID:29293491
- srj-24 (Serpentine Receptor, class J): (Nematoda Life Stage, in situ reporter) PMID:29293491; (Nematoda Life Stage, in situ reporter) PMID:33378642
- srj-25: (Nematoda Life Stage, in situ reporter) PMID:29293491
- srj-38: (Nematoda Life Stage, in situ reporter) PMID:29293491
- srj-4: (Nematoda Life Stage, in situ reporter) PMID:29293491
- srj-5: (Nematoda Life Stage, in situ reporter) PMID:29293491
- srm-1 (Serpentine Receptor, class M): (Nematoda Life Stage, in situ reporter) PMID:29293491
- srm-2: (Nematoda Life Stage, in situ reporter) PMID:29293491
- srm-5: (Nematoda Life Stage, in situ reporter) PMID:29293491
- srm-6: (Nematoda Life Stage, in situ reporter) PMID:29293491
- srn-1: (Nematoda Life Stage, in situ reporter) PMID:29293491
- srr-7: (Nematoda Life Stage, in situ reporter) PMID:29293491
- srr-8 (Serpentine Receptor, class R): (Nematoda Life Stage, in situ reporter) PMID:29293491
- srr-9: (Nematoda Life Stage, in situ reporter) PMID:29293491
- srsx-27: (Nematoda Life Stage, in situ reporter) PMID:29293491
- srsx-28: (Nematoda Life Stage, in situ reporter) PMID:29293491
- srsx-30: (Nematoda Life Stage, in situ reporter) PMID:29293491
- srsx-38: (Nematoda Life Stage, in situ reporter) PMID:29293491
- srsx-5: (Nematoda Life Stage, in situ reporter) PMID:29293491
- srt-20: (Nematoda Life Stage, in situ reporter) PMID:29293491
- srt-27: (Nematoda Life Stage, in situ reporter) PMID:29293491
- srt-36: (Nematoda Life Stage, in situ reporter) PMID:29293491
- srt-65: (Nematoda Life Stage, in situ reporter) PMID:29293491
- srt-68: (Nematoda Life Stage, in situ reporter) PMID:29293491
- srt-8: (Nematoda Life Stage, in situ reporter) PMID:29293491
- sru-12 (Serpentine Receptor, class U): (Nematoda Life Stage, in situ reporter) PMID:29293491
- sru-17: (Nematoda Life Stage, in situ reporter) PMID:29293491
- sru-30: (Nematoda Life Stage, in situ reporter) PMID:29293491
- sru-48: (Nematoda Life Stage, in situ reporter) PMID:29293491
- sru-8: (Nematoda Life Stage, in situ reporter) PMID:29293491
- srv-1: (Nematoda Life Stage, in situ reporter) PMID:29293491
- srv-17: (Nematoda Life Stage, in situ reporter) PMID:29293491
- srx-10: (Nematoda Life Stage, in situ reporter) PMID:29293491
- srx-17: (Nematoda Life Stage, in situ reporter) PMID:29293491
- srx-22 (7TM GPCR serpentine receptor class x (Srx) domain-containing protein): (Nematoda Life Stage, in situ reporter) PMID:29293491
- srx-4 (G-protein coupled receptors family 1 profile domain-containing protein): (Nematoda Life Stage, in situ reporter) PMID:29293491
- srx-43: (Nematoda Life Stage, in situ reporter) PMID:27799655
- srxa-6: (Nematoda Life Stage, in situ reporter) PMID:29293491
- srxa-7: (Nematoda Life Stage, in situ reporter) PMID:29293491
- srz-1: (Nematoda Life Stage, in situ reporter) PMID:29293491
- srz-27: (Nematoda Life Stage, in situ reporter) PMID:29293491
- srz-54: (Nematoda Life Stage, in situ reporter) PMID:29293491
- str-102: (Nematoda Life Stage, in situ reporter) PMID:29293491
- str-114: (Nematoda Life Stage, in situ reporter) PMID:29293491
- str-123: (Nematoda Life Stage, in situ reporter) PMID:29293491
- str-2: (Nematoda Life Stage, in situ reporter) PMID:10571181; (Nematoda Life Stage, in situ reporter) PMID:11572964; 1 more
- str-231: (Nematoda Life Stage, in situ reporter) PMID:29293491
- str-236: (Nematoda Life Stage, in situ reporter) PMID:29293491
- str-247: (Nematoda Life Stage, in situ reporter) PMID:29293491
- str-250: (Nematoda Life Stage, in situ reporter) PMID:29293491
- str-3: (Nematoda Life Stage, in situ reporter) PMID:11572964
- str-52: (Nematoda Life Stage, in situ reporter) PMID:29293491
- str-84: (Nematoda Life Stage, in situ reporter) PMID:29293491
- str-97: (Nematoda Life Stage, in situ reporter) PMID:29293491
- tax-2: (Nematoda Life Stage, in situ reporter) PMID:33378642; (Nematoda Life Stage, in situ reporter) PMID:8893026
- tax-4: (Nematoda Life Stage, in situ reporter) PMID:8893027
- tax-6: (Nematoda Life Stage, in situ reporter) PMID:11879652
- tba-9: (Nematoda Life Stage, in situ reporter) PMID:20421600
- tbb-4: (Nematoda Life Stage, in situ reporter) PMID:20421600
- trak-1: (Nematoda Life Stage, in situ reporter) PMID:18592415
- trpa-1: (Nematoda Life Stage, in situ reporter) PMID:17450139
- ttbk-3: (Nematoda Life Stage, in situ reporter) PMID:26976437
- ttbk-4: (Nematoda Life Stage, in situ reporter) PMID:26976437
- ttbk-5: (Nematoda Life Stage, in situ reporter) PMID:26976437
- ttx-3: (Nematoda Life Stage, in situ reporter) PMID:11493519
- ttx-7: (Nematoda Life Stage, in situ reporter) PMID:17158747
- tub-1: (Nematoda Life Stage, in situ reporter) PMID:16054097
- tyra-2: (Nematoda Life Stage, in situ reporter) PMID:15953361; (Nematoda Life Stage, in situ reporter) PMID:31320626
- ubh-1: (Nematoda Life Stage, in situ reporter) PMID:32371398
- ubh-2 (Ubiquitin carboxyl-terminal hydrolase): (Nematoda Life Stage, in situ reporter) PMID:32371398
- ubh-3: (Nematoda Life Stage, in situ reporter) PMID:32371398
- unc-3 (Transcription factor unc-3): (Nematoda Life Stage, immunohistochemistry) PMID:9502737
- vab-1: (Nematoda Life Stage, in situ reporter) PMID:23979582
- wrk-1: (Nematoda Life Stage, in situ reporter) PMID:19341471; (Nematoda Life Stage, in situ reporter) PMID:17027485
- Y55D5A.1 (Mediator complex subunit 8): (Nematoda Life Stage, in situ reporter) PMID:15693946
- zig-2: (Nematoda Life Stage, expression assay) PMID:11493519
- zig-3 (Zwei Ig domain protein zig-3): (Nematoda Life Stage, in situ reporter) PMID:11809975; (Nematoda Life Stage, expression assay) PMID:11493519
- zig-4 (Zwei Ig domain protein zig-4): (Nematoda Life Stage, in situ reporter) PMID:11809975

Structure: ASIR
one member of Amphid neurons, single ciliated endings, probably chemo-sensory; project into ring via commissure from ventral ganglion, make diverse synaptic connections in ring neuropil
Identifier: WBbt:0003887
Parent terms: is a lateral ganglion right neuron; is a ASI; is a head neuron; is a embryonic cell; part of amphid right sensillum
